abnormality of long-chain fatty-acid metabolism
Homo sapiens, Harmonizome dataset HPO Gene-Disease Associations

An abnormality of long-chain fatty acid metabolism. (Human Phenotype Ontology, HP_0010964)

Link: http://compbio.charite.de/hpoweb/showterm?id=HP:0010964
Set type: phenotype
Association: gene-phenotype associations by mapping disease genes to disease phenotypes
Measurement: association by data aggregation

Genes (11):
PEX19 CPT2 ABCD1 PEX16 PEX2 PEX12 PEX1 PEX7 PEX5 HADHA PHYH
